Organism: Drosophila melanogaster
Source: Gene Ontology annotations
Aspect: molecular function
Evidence codes: IEA electronic annotation; ISS sequence or structural similarity

Genes annotated directly (1):
- Acsf3: enables, IEA; ISS

GO term: malonyl-CoA synthetase activity
Catalysis of the reaction: malonate + ATP + coenzyme A = malonyl-CoA + AMP + diphosphate.
Identifier: GO:0090409
Parent terms: is a CoA-ligase activity
